Organism: Caenorhabditis elegans
Source: Gene Ontology annotations
Aspect: cellular component
Evidence codes: HDA high-throughput direct assay; IBA biological aspect of ancestor; IDA direct assay; IEA electronic annotation; ISS sequence or structural similarity

Genes annotated directly (37):
- cep-1 (Transcription factor cep-1): located in, IDA PMID:11557844
- nxf-1 (Nuclear RNA export factor 1): located in, IDA PMID:20223759
- cdc-14 (Tyrosine-protein phosphatase cdc-14): is active in, IBA | located in, IDA PMID:15247923
- mig-32 (Polycomb group RING finger protein 3 homolog mig-32): located in, IDA PMID:19211678; IEA
- nog-1 (Nucleolar GTP-binding protein 1): is active in, IBA | located in, IDA (part of intestinal cell) PMID:24552710; IEA
- tass-1 (Protein FAM32A): is active in, IBA | located in, HDA (part of body wall muscle cell) PMID:21611156
- ztf-8 (C2H2-type domain-containing protein): located in, IDA PMID:25819793
- rsd-2 (AF-9 ANC1 homology domain-containing protein;RSD-2 domain-containing protein): located in, IDA PMID:18430922
- nol-53 (Ribosome biogenesis protein NOP53): is active in, IBA | located in, HDA (part of body wall muscle cell) PMID:21611156; ISS; IEA
- tag-151 (Pre-rRNA-processing protein TSR1 homolog): is active in, IBA | located in, ISS; IEA
- pro-3 (Protein SDA1 homolog): is active in, IBA | located in, ISS
- dxbp-1 (DNA/RNA-binding protein Kin17 WH-like domain-containing protein): located in, HDA (part of body wall muscle cell) PMID:21611156
- smu-2 (Smu-2 suppressor of mec-8 and unc-52 protein): located in, IDA PMID:15254247
- cdc-6 (Cell division control protein): located in, IDA PMID:17509881
- vps-34 (Phosphatidylinositol 3-kinase catalytic subunit type 3): located in, IDA PMID:24154628
- Y40B1B.7 (Coiled-coil domain-containing protein 86): is active in, IBA | located in, HDA (part of body wall muscle cell) PMID:21611156; IEA
- W04C9.4 (uncharacterized protein): located in, HDA (part of body wall muscle cell) PMID:21611156
- let-756 (Protein let-756): located in, IDA PMID:16487967
- W09C5.1 (Ribosome biogenesis protein NSA2 homolog): is active in, IBA | located in, HDA (part of body wall muscle cell) PMID:21611156; IEA
- top-1 (DNA topoisomerase 1): is active in, IBA | located in, IDA PMID:11318873; IEA
- wdr-46 (WD repeat-containing protein 46): located in, IDA PMID:22240150; IEA
- szy-20 (SUZ domain-containing protein;Suppressor of zyg-1 protein 20): located in, IDA PMID:19081077; IEA
- dao-5 (Nucleolar protein dao-5): is active in, IBA | located in, IDA PMID:20405020; IDA PMID:22768349; IDA PMID:24722283; IEA
- elof-1 (Transcription elongation factor 1 homolog): located in, HDA (part of body wall muscle cell) PMID:21611156
- nol-16 (Nucleolar protein 16): is active in, IBA | located in, HDA (part of body wall muscle cell) PMID:21611156; IEA
- frg-1 (Protein FRG1 homolog): is active in, IBA | located in, IDA PMID:20215405; IEA
- fib-1 (rRNA 2'-O-methyltransferase fibrillarin): located in, IDA PMID:14872060; IDA PMID:18804378; IDA PMID:22768349; IEA
- nst-1 (Guanine nucleotide-binding protein-like 3 homolog): is active in, IBA | located in, IDA PMID:18725931; ISS; IEA
- unc-23 (BAG domain-containing protein): located in, IDA (part of hypodermal cell) PMID:26435886
- paxt-1 (Partner of xrn-2 protein 1): located in, IDA (existence overlaps WBls:0000041; part of hypodermal cell) PMID:24462208; IEA
- rbd-1 (RRM domain-containing protein): located in, IDA PMID:14872060
- rrp-8 (Ribosomal RNA-processing protein 8): located in, ISS; IEA
- rpoa-2 (DNA-directed RNA polymerase I subunit RPA2 homolog): located in, IDA PMID:24278030; IEA
- hil-1 (Histone H1.X): located in, IDA PMID:12082149
- nol-6 (Nucleolar protein 6): located in, IEA; ISS PMID:19763173
- xrn-2 (5'-3' exoribonuclease 2 homolog): located in, ISS
- pno-1 (RNA-binding protein pno-1): located in, ISS; IEA

Genes annotated directly: is active in, IBA (43):
- F57B10.8 (Activator of basal transcription 1)
- T10B5.3 (Small-subunit processome Utp12 domain-containing protein;Utp12 domain-containing protein)
- ZK512.2 (ATP-dependent RNA helicase;putative ATP-dependent RNA helicase DDX55 homolog)
- eif-4A3 (RNA helicase)
- F07E5.5 (CCHC-type domain-containing protein)
- byn-1 (Cell adhesion protein byn-1)
- F33A8.4 (CTCHY-type domain-containing protein)
- nsun-5 (26S rRNA (cytosine-C(5))-methyltransferase nsun-5)
- gldi-11 (Ribosomal RNA-processing protein 14/surfeit locus protein 6 C-terminal domain-containing protein;SURF6 homolog gldi-11)
- F44G4.1 (Brix domain-containing protein F44G4.1)
- parp-2 (Poly)
- pro-2 (Nucleolar complex protein 2 homolog)
- T23G7.3 (G-patch domain-containing protein)
- F33D11.10 (RNA helicase)
- F37A4.2 (PRKRIP1 family protein)
- gld-4 (Poly(A) RNA polymerase gld-4)
- B0511.6 (ATP-dependent RNA helicase)
- C27F2.4 (Methyltransferase BUD23)
- exos-4.2 (Exoribonuclease phosphorolytic domain-containing protein)
- jmjc-1 (Bifunctional lysine-specific demethylase and histidyl-hydroxylase NO66)
- tank-1 (Poly)
- F55A12.5 (Telomere_reg-2 domain-containing protein)
- lsm-6 (U6 snRNA-associated Sm-like protein LSm6)
- rha-2 (Putative ATP-dependent RNA helicase rha-2)
- C18H7.12 (RGS domain-containing protein)
- crn-5 (Exosome complex component RRP46 homolog)
- rbm-28 (RRM domain-containing protein)
- adr-2 (Double-stranded RNA-specific adenosine deaminase adr-2)
- C24H12.4 (Helicase C-terminal domain-containing protein;RNA helicase)
- F29A7.6 (Protein F29A7.6)
- smg-4 (UPF3 domain-containing protein)
- C49H3.3 (UPF0642 protein YBL028C)
- C16C10.8 (LYAR-type C2HC zinc finger protein)
- parp-1 (Poly)
- gsox-1 (C2H2-type domain-containing protein)
- ZK792.5 (Nucleolar protein 9)
- grwd-1 (Glutamate-rich WD repeat-containing protein 1)
- F55F8.2 (ATP-dependent RNA helicase)
- F54C9.9 (Protein KRI1 homolog)
- ZK795.3 (Brix domain-containing protein ZK795.3)
- adr-1 (A-to-I RNA editing regulator adr-1)
- D2005.1 (A to I editase domain-containing protein)
- puf-12 (Pumilio domain-containing protein 12)

Genes annotated directly: located in, IEA (77):
T22F3.2, rps-14, nola-3, let-716, nol-14, pinn-4, bop-1, wdr-12, atx-3, rps-8, Y41C4A.9, F37F2.2, F30A10.9, tif-1A, exos-2, Y62E10A.24, B0280.9, Y71D11A.7, T10H4.17, nol-56, tgs-1, garr-1, rpoa-49, rpb-9, K07C10.6,
nol-58, nrde-2, dkc-1, rpoa-12, lpd-7, popl-5, ZK1127.5, C41G6.17, F55F10.1, toe-1, nol-10, crn-1, utp-11, F13H8.2, eif-6, parn-2, C34E10.10, ufd-2, rps-9, rps-12, Y67A10A.14, snu-13, dis-3, F43A11.8, exos-7,
Y75B8A.7, rps-13, krr-1, B0213.21, emg-1, Y44F5A.1, nol-9, F23H11.2, nath-10, exos-3, rps-5, pro-1, Y48A6B.3, srpa-68, C26E6.12, B0213.22, F58B3.4, sbds-1, Y74C9A.6, dcaf-13, exos-8, rps-6, utp-14, exos-1, F55F8.3,
C48B6.2, popl-1

Genes annotated directly: is active in, IBA | located in, IEA (34):
F49D11.10, Y49F6B.2, E02H1.1, C37H5.5, exos-4.1, K12H4.3, C43E11.9, ngp-1, ddx-27, nsun-1, C16A3.6, Y53C12B.1, Y51H7C.7, Y94H6A.5, rsl-24D1, nifk-1, Y61A9LA.10, Y23H5B.5, T06E6.1, rrsr-1, C18A3.3, Y39B6A.1, let-355, crn-3, nucl-1,
H06I04.3, K04C2.2, Y52B11A.10, F10E7.5, gldi-1, rha-1, T22H9.1, rbm-34, Y54E10A.10

Further genes annotated to more specific terms (23):
T02H6.1, rpoa-1, Y48E1B.3, rps-7, K05C4.5, T01B7.5, T20B12.3, Y45F10D.7, Y54E5B.2, rpb-6, lpd-2, Y37E11B.6, H35B03.2, T24G10.2, rpb-12, rpac-40, rpac-19, rpb-5, utp-20, aatf-1, ZC434.4, rpb-8, rpb-10

GO term: nucleolus
A small, dense body one or more of which are present in the nucleus of eukaryotic cells. It is rich in RNA and protein, is not bounded by a limiting membrane, and is not seen during mitosis. Its prime function is the transcription of the nucleolar DNA into 45S ribosomal-precursor RNA, the processing of this RNA into 5.8S, 18S, and 28S components of ribosomal RNA, and the association of these components with 5S RNA and proteins synthesized outside the nucleolus. This association results in the formation of ribonucleoprotein precursors; these pass into the cytoplasm and mature into the 40S and 60S subunits of the ribosome.
Identifier: GO:0005730
Parent terms: is a intracellular membraneless organelle; part of nuclear lumen
Child terms with annotated genes: RNA polymerase I transcription regulator complex (2); fibrillar center (3); granular component (1); nucleolar ribonuclease P complex (5); RNA polymerase I complex (11); box H/ACA snoRNP complex (4); small-subunit processome (48); Pwp2p-containing subcomplex of 90S preribosome (4); t-UTP complex (1); UTP-C complex (2); Mpp10 complex (3); eNoSc complex (1); PeBoW complex (3)
